BLK (BLK proto-oncogene, Src family tyrosine kinase)
Homo sapiens, KEA3, Cheng.KSIN library

Content: kinase-substrate interactions compiled by Cheng and colleagues

Substrates (5):
BAX, FCGR2A, FCGR2B, FCGR2C, KHDRBS1
